# interleukin-6 receptor binding

Organism: Gallus gallus
Source: Gene Ontology annotations
Aspect: molecular function
Evidence codes: IEA electronic annotation

Binding to an interleukin-6 receptor.

Genes annotated directly (2):
- IL6R (interleukin 6 receptor): contributes to, IEA
- IL6ST (interleukin 6 signal transducer): contributes to, IEA

Genes annotated directly: enables, IEA (4):
ADAM17, CNTF, ERAP1, IL6

Identifier: GO:0005138
Parent terms: is a cytokine receptor binding; is a growth factor receptor binding
